Organism: Drosophila melanogaster
Source: FlyEnrichr library GO Biological Process GeneRIF Predicted zscore
Set type: genes predicted for the term from their co-expression with genes already linked to it

Genes (24):
- polo (polo)
- Prp40 (pre-mRNA processing factor 40)
- pea (peanuts)
- Cdk1 (Cyclin-dependent kinase 1)
- Apc2 (Adenomatous polyposis coli 2)
- asl (asterless)
- MRG15 (MORF-related gene 15)
- Cdc6 (Cell division cycle 6)
- Sfmbt (Scm-related gene containing four mbt domains)
- Cul1 (Cullin 1)
- asun (asunder)
- CoRest (CoRest)
- SuUR (Suppressor of Under-Replication)
- ebi (ebi)
- mbt (mushroom bodies tiny)
- His2Av (Histone H2A variant)
- Hpf1 (Histone PARylation factor 1)
- dup (double parked)
- Caf1-55 (Chromatin assembly factor 1, p55 subunit)
- polybromo (polybromo)
- mod(mdg4) (modifier of mdg4)
- Hel25E (Helicase at 25E)
- fzy (fizzy)
- FLASH (FLICE-associated huge protein)

Gene set: multicellular organism reproduction (GO:0032504)
